Organism: Homo sapiens
Source: Probes & Drugs

Targets (4):
- DRD2 (dopamine receptor D2): biochemical pActivity 6.17
- HTR1A (5-hydroxytryptamine receptor 1A): biochemical pActivity 6.74
- HTR2A (5-hydroxytryptamine receptor 2A): biochemical pActivity 6.55
- HTR7 (5-hydroxytryptamine receptor 7): biochemical pActivity 7.2; cellular pActivity 7.2

Compound: PD092867
